microRNA: hsa-miR-675-3p
Species: Homo sapiens
Database: DIANA-TarBase v9

Targets supported by HITS-CLIP (28):
- LRRC7 (leucine rich repeat containing 7)
- NRIP1 (nuclear receptor interacting protein 1)
- CCT6A (chaperonin containing TCP1 subunit 6A)
- ABCA3 (ATP binding cassette subfamily A member 3)
- CLTC (clathrin heavy chain)
- RHOT1 (ras homolog family member T1)
- DIRAS2 (DIRAS family GTPase 2)
- TGFBR1 (transforming growth factor beta receptor 1)
- GGT1 (gamma-glutamyltransferase 1)
- PUM1 (pumilio RNA binding family member 1)
- SNRPD3 (small nuclear ribonucleoprotein D3 polypeptide)
- TNPO1 (transportin 1)
- ASXL3 (ASXL transcriptional regulator 3)
- MACF1 (microtubule actin crosslinking factor 1)
- GEMIN6 (gem nuclear organelle associated protein 6)
- TBL1XR1 (TBL1X/Y related 1)
- SDHA (succinate dehydrogenase complex flavoprotein subunit A)
- CLIC4 (CLIC family member 4)
- DNAJB9 (DnaJ heat shock protein family (Hsp40) member B9)
- COL12A1 (collagen type XII alpha 1 chain)
- CREBBP (CREB binding lysine acetyltransferase)
- NIPA1 (NIPA magnesium transporter 1)
- MN1 (MN1 proto-oncogene, transcriptional regulator)
- ENSG00000286001
- MAP1B (microtubule associated protein 1B)
- GSPT1 (G1 to S phase transition 1)
- KIF1B (kinesin family member 1B)
- KBTBD2 (kelch repeat and BTB domain containing 2)

Targets supported by HITS-CLIP, PAR-CLIP (1):
CD2AP

Targets supported by PAR-CLIP (48):
ARRDC3, ASH1L, AZIN1, CCDC71L, CCNK, CYP51A1, DDX5, EI24, EIF2B4, EIF5A2, ELOVL4, FUBP1, GUF1, HNRNPH2, HSPA5, HSPG2, ITGAV, KPNA2, LEMD3, MTHFD2L, MTPAP, MTX3, MYRF, NOL11, NUCKS1,
NUP153, PABIR1, PATL1, PPTC7, PTGFRN, PURA, RAB21, RBBP4, RDH10, REEP3, REST, RLF, RNF167, RPS6, SPARC, TRIM2, VIM, WDFY1, YTHDF3, ZBED5, ZC3H12C, ZFX, ZNF217
